Organism: Homo sapiens
Source: Harmonizome dataset InterPro Predicted Protein Domain Annotations
Set type: protein domain
Association: protein-protein domain associations by sequence similarity to domain signatures
Measurement: association by computational motif search

Genes (11):
HDAC1 HDAC10 HDAC11 HDAC2 HDAC3 HDAC4 HDAC5 HDAC6 HDAC7 HDAC8 HDAC9

Gene set: Histone deacetylase domain
Link: https://www.ebi.ac.uk/interpro/entry/IPR023801
